Formins
Homo sapiens, HGNC gene groups

References: PMID:27695129.

Identifier: HGNC group 2006

Members (15):
DAAM1 DAAM2 DIAPH1 DIAPH2 DIAPH3 FHDC1 FHOD1 FHOD3 FMN1 FMN2 FMNL1 FMNL2 FMNL3 GRID2IP INF2
